Organism: Macaca mulatta
Source: Gene Ontology annotations
Aspect: biological process
Evidence codes: IEA electronic annotation

Genes annotated directly: involved in, IEA (10):
- TPH1 (tryptophan hydroxylase 1)
- TH (tyrosine hydroxylase)
- PAH (phenylalanine hydroxylase)
- IL4I1 (interleukin 4 induced 1)
- GSTZ1 (glutathione S-transferase zeta 1)
- TPH2 (tryptophan hydroxylase 2)
- FAH (fumarylacetoacetate hydrolase)
- TAT (tyrosine aminotransferase)
- HPDL (4-hydroxyphenylpyruvate dioxygenase like)
- HPD (4-hydroxyphenylpyruvate dioxygenase)

Further genes annotated to more specific terms (17):
ACMSD, AFMID, AMDHD1, FTCD, HAAO, HAL, HDC, HGD, IDO1, IDO2, KMO, KYNU, NADSYN1, NMNAT2, QPRT, TDO2, UROC1

GO term: aromatic amino acid metabolic process
The chemical reactions and pathways involving aromatic amino acid family, amino acids with aromatic ring (phenylalanine, tyrosine, tryptophan).
Identifier: GO:0009072
Synonyms: aromatic amino acid family metabolic process; aromatic amino acid family metabolism
Parent terms: is a amino acid metabolic process; is a carboxylic acid metabolic process
Child terms with annotated genes: aromatic amino acid biosynthetic process (1); aromatic amino acid catabolic process (20); 'de novo' NAD+ biosynthetic process from L-tryptophan (3)
